# nlrp7

Organism: Homo sapiens
Source: Harmonizome dataset GeneRIF Biological Term Annotations
Set type: biological term
Association: gene-biological term associations from literature-supported statements describing functions of genes
Measurement: association by literature curation

NLR family, pyrin domain containing 7. This gene encodes a member of the NACHT, leucine rich repeat, and PYD containing (NLRP) protein family. It has an N-terminal pyrin domain, followed by a NACHT domain, a NACHT-associated domain (NAD), and a C-terminal leucine-rich repeat (LRR) region. NLRP proteins are implicated in the activation of proinflammatory caspases through multiprotein complexes called inflammasomes. This gene may act as a feedback regulator of caspase-1-dependent interleukin 1-beta secretion. Alternative splicing results in multiple transcript variants encoding different isoforms. [provided by RefSeq, Jul 2008] (NCBI Entrez Gene Database, 199713)

Genes (4):
KHDC3L NLRP2 NLRP7 YY1
